dicumarol
Homo sapiens, DSigDB

Evidence: approved drug, PubChem bioassay activity

Targets (11):
- CYP2C9 (cytochrome P450 family 2 subfamily C member 9): Potency 0.0251 uM; IC50 0.3 uM
- ESR1 (estrogen receptor 1): Ratio Potency (uM) 2.56454 uM; Potency 5.1169 uM
- MAPK1 (mitogen-activated protein kinase 1): IC50 4.426 uM
- NQO1 (NAD(P)H quinone dehydrogenase 1): IC50 0.0026 uM; IC50 0.005 uM; IC50 0.404 uM; IC50 0.45 uM
- VKORC1 (vitamin K epoxide reductase complex subunit 1)
- TP53 (tumor protein p53): Potency 0.6388 uM; Ratio Potency (uM) 1.13588 uM
- NFE2L2 (NFE2 like bZIP transcription factor 2): Ratio Potency (uM) 3.61604 uM; Potency 7.4972 uM
- ALDH1A1 (aldehyde dehydrogenase 1 family member A1): Potency 6.3096 uM
- GPR35 (G protein-coupled receptor 35): Ki 0.039 uM; EC50 1.3 uM; EC50 9.78 uM
- CYP1A2 (cytochrome P450 family 1 subfamily A member 2)
- PPARG (peroxisome proliferator activated receptor gamma)
